Phenotype: polytene chromosome weak point
Species: Drosophila melanogaster
Database: FlyBase phenotype annotations (phenotypic class, or the anatomical structure affected)

Genes whose perturbation gives this phenotype (1):
- SuUR (Suppressor of Under-Replication): SuUR<ES> PMID:9719924; SuUR<ES> PMID:9636184
